Organism: Drosophila melanogaster
Source: FlyEnrichr library GO Biological Process 2018
Set type: genes annotated to a Gene Ontology biological process

Genes (28):
baz ben Bsg cnn CSN8 dos Dsor1 ebi EcR edl Lar Liprin-alpha Moe msn Nct ninaE oc Patj peb pnt Pph13 Raf Ras85D rg sdt
sens ss yrt

Gene set: photoreceptor cell development (GO:0042461)
